TBC1D3C (Homo sapiens): relations recorded in curated interaction databases

TBC1D3C interacts with BAG3 (BioGRID) [PMID 32296183]; BAG4 (BioGRID) [PMID 32296183]; CLIC3 (BioGRID) [PMID 32296183]; GEM (BioGRID) [PMID 32296183]; GRB2 (BioGRID) [PMID 32296183]; GTPBP3 (BioGRID) [PMID 32296183]; MDFI (BioGRID) [PMID 32296183]; PSMD2 (BioGRID) [PMID 32296183]; RAB5A (HPRD) [PMID 12359748]; TBC1D3F (IntAct) [PMID 28514442]; WDR83 (IntAct) [PMID 28514442]; ZRANB1 (BioGRID) [PMID 32296183].